Natural Killer cell - Lymph Node
Homo sapiens, Enrichr library HuBMAP ASCTplusB augmented 2022

Set type: marker genes of a cell type
Resource: https://hubmapconsortium.github.io/ccf-asct-reporter/

Genes (112):
CTSW, TRAV41, TRBV12-3, TRAV13-1, TRAV25, CD3E, TRBV9, TRAV20, CD96, ARHGAP15, GMFG, THEMIS, TRAV29DV5, TRAV6, TRAT1, IL16, FCGR3A, CD2, SH2D1A, BIN2, APOBEC3G, TRBV6-1, CTLA4, TRAV36DV7, PYHIN1,
PATL2, GIMAP2, CD28, TRAV8-4, TRAC, TRBV7-2, TRAV12-3, KLRK1, COL5A3, TRAV2, TRBV20-1, JAML, TRAV27, TRAV23DV6, TRBC1, STAB1, TRAV8-2, UBASH3A, SIRPG, KLRD1, ICOS, EVI2A, CD3D, TRBV29-1, KLRC1,
TRBV21-1, TRAV16, TRBV5-6, ID2, MYCT1, TRBV5-4, TRAV8-6, TRBV6-5, GEM, SHISAL2A, KIT, AOAH, TRAV12-1, ITK, GPR171, CCL5, TRAV8-3, TRAV21, APOBEC3C, TRAV9-2, TRAV22, FYB1, SCML4, TRBV18, CD52,
PPIAL4G, TRAV4, HCLS1, RHOH, ECSCR, NCAM1, TRAV38-1, MEI1, TRBV19, CD5, TRAV17, CD3G, TRBV2, TRBV7-8, TRAV8-1, SELPLG, PSTPIP1, GIMAP1, TRAV14DV4, LY9, CFH, SAMD3, LCK, TRAV26-1, TRBV5-1,
GIMAP7, TRAV13-2, TRAF3IP3, TRBV6-6, TRAV5, SLFN12L, CD40LG, TRAV12-2, CD247, TRBV3-1, DPEP2, IL7R
